MAFG (MAF bZIP transcription factor G)
Homo sapiens, ChEA3 tissue library, cervix

Content: genes co-expressed with the factor in samples of this tissue

Co-expressed genes (300):
MAPK12, NOTUM, PKMYT1, KLHL17, SLC49A3, AMDHD2, MIIP, LMF2, PIGQ, EME2, MCRIP2, CHTF18, RFNG, E4F1, PPP1R16A, CIMAP1B, TONSL, PIM3, GLI4, TEDC2, ADCK5, RHPN1, RP11-216M21.1, WDR90, RELT,
DUS1L, PEX11G, UAP1L1, CAPN10, LRFN4, KB-226F1.4, TRBV14, FUT7, NT5C, MVD, HDAC10, FASTK, SNRPGP18, AP5Z1, HAGHL, TEDC1, PLEKHH3, FCSK, PHB2, OPLAH, SPHK1, GMPPB, CCDC78, TIGD5, MYL5,
FAAP100, N4BP3, TAS1R3, SLC33A2, LRRC14, NTN3, ABHD17A, SLC26A1, CCDC34P1, ZFTRAF1, DGKQ, RHOT2, PRAP1, RP11-452D2.2, PAXX, AP5B1, BRAT1, PROB1, SBF1, NAPRT, ABCA7, BRICD5, PISD, JMJD4, H3C8,
TPRA1, SLC39A13, TMC6, LENG9, DDX3X, ASPSCR1, HES4, METRN, ZFPM1, FSCN2, AC140725.7, ANTKMT, TNFRSF12A, NCAPH2, SLC26A6, CAPN15, CIAO3, SLC16A3, BBC3, PKD1, NDOR1, SLC26A11, SLC4A2, CYBC1, HSF1,
TRAF4, STK11IP, SHARPIN, AJM1, TELO2, GYG1P2, FLYWCH1, CARNS1, TRMT61A, URAHP, RP11-822E23.6, TP53I13, RANBP1, SLC75A1, RECQL4, DEFB124, CRYGN, RP11-216L13.21, PYCR3, APBA3, PNKP, CYP2D8P, PCYT2, PRAMENP, ARHGAP23P1,
FBXW5, TPRN, PCNX3, ZDHHC8, MAMDC4, RP11-288C17.3, BCAR1, GPT, H2AC4, LIME1, GSDMD, NPDC1, FBXL6, ABHD8, TBL3, F12, RAC3, GTF2IP13, YDJC, PIDD1, FUOM, CBX6, SIGIRR, SPSB3, MAPK11,
BEGAIN, RP1-134O19.3, CRACR2B, RABL6, PKDCC, FAM53A, PKN3, DNASE1L2, IL17RC, GPAA1, RP11-1212A22.1, ASPNAT, JUNB, SCRN2, ARVCF, EGLN2, EML3, CASKIN2, RP11-613E4.5, IFITM5, PLEKHG4, CBARP, CORO7, PLEKHJ1, ZNF598,
HIC2, RAB26, NFKB2, RPS29P22, AC002429.4, TAF1C, DGAT1, RPUSD1, AC002310.13, C8orf82, TRABD, HIGD1AP6, ZNF276, NUBP2, NYAP1, RP11-416A17.1, CDT1, TSPAN4, KLHDC4, SSBP4, KIFC2, APRT, PLEKHF1, DCAF15, SLC25A10,
ATP6V0B, SAMD13, DDX3P3, OR4F3, PRSS53, BOP1, SLC52A2, TEPSIN, SIRT7, SAMD11, CA15P1, HEXD, LZTR1, GPS1, YJU2B, SMIM29, SGSH, IFRD2, OOSP1P1, ARFGAP1, RP5-1187M17.10, GIGYF1, SPATA2L, DALRD3, NME3,
H2AC7, C19orf25, CD151, IER2, UBALD1, CCDC188, THAP7, LRRC45, FREY1, GUK1, ADM2, RP11-20I23.3, GCAT, FBXL9P, SCRIB, MIB2, EPOP, COMTD1, PIEZO1, IRF2BP1, TRMT2A, SLC16A11, RP11-1029M24.4, KIF26A, CTU2,
NDUFA11, CDK10, H4C2, CYP2T1P, PGP, NAGLU, PNPLA6, GALK1, ABCB8, SEMA4C, GRK6, H4C5, BRD1, CTC-398G3.1, SIPA1, SBNO2, FGFR4, MIEF2, TRIM47, FASTKD4, NAA80, TRAPPC14, TMEM132A, TMEM198, ENTPD8,
H2AC11, POLR2J, PHF1, SOCS3, SNRPEP8, PPFIA3, ANKRD9, PPP1R35, DXO, ABTB2, H2AC25, H2BC8, TBC1D29P, H2AC12, MTMR9LP, RP4-655L22.4, H2AC21, PPP1R12C, ZSWIM4, DECR2, RNF123, DPP7, RASSF7, SEMA3G, SNAPC4
